Organism: Mus musculus
Source: MSigDB 2026.2.Mm, BioCarta pathways

Members (9):
Eif2ak1, Eif2ak2, Eif2ak3, Eif2ak4, Eif2s1, Eif2s2, Eif2s3x, Eif5, Gsk3b

Gene set: BIOCARTA_EIF2_PATHWAY
Regulation of eIF2. Protein phosphorylation plays an important role in the control of translation by eukaryotic initiation factor-2 (eIF-2). eIF-2 binds GTP and Met-tRNAi and transfers the Met-tRNA to the 40S subunit, to form the 43S preinitiation complex. Later in the cycle, prior to elongation, the bound GTP is hydrolyzed , releasing eIF-2-GDP. For eIF-2 to promote another round of initiation, GDP must be exchanged for GTP, a reaction catalyzed by eIF-2B. Kinases activated by viral infection (PKR), endoplasmic reticulum stress (PERK/PEK), amino acid deprivation (GCN2), and hemin deficiency (HRI) can phosphorylate the a subunit of eIF-2. This phosphorylation stabilizes the eIF-2-GDP-eIF-2B complex, inhibiting the turnover of eIF-2B. eIF-2B is also inhibited by GSK-3b phosphorylation. These events result in a shut-down of cellular protein synthesis and can lead to apoptosis.
